Organism: Rattus norvegicus
Source: Gene Ontology annotations
Aspect: biological process
Evidence codes: ISO sequence orthology

Genes annotated directly (1):
- Ppp3ca (protein phosphatase 3 catalytic subunit alpha): involved in, ISO

GO term: negative regulation of angiotensin-activated signaling pathway
Any process that stops, prevents, or reduces the frequency, rate or extent of the angiotensin-activated signaling pathway.
Identifier: GO:0110062
Parent terms: is a negative regulation of G protein-coupled receptor signaling pathway; is a regulation of angiotensin-activated signaling pathway
Regulates: negatively regulates angiotensin-activated signaling pathway
